Disease: autosomal recessive spinocerebellar ataxia 31
Species: Homo sapiens
Database: Alliance of Genome Resources disease annotations
Description: An autosomal recessive cerebellar ataxia characterized by global developmental delay with hypotonia and variably impaired intellectual and language development that has material basis in homozygous or compound heterozygous mutation in the ATG7 gene on chromosome 3p25.
Identifier: DOID:0070412
Synonyms: ATG7-RELATED CONDITION; SCAR31
Parent terms: is a autosomal recessive cerebellar ataxia
Evidence codes: IAGP association of genotype and phenotype

Associated genes (1):
- ATG7 (autophagy related 7): implicated, IAGP
